# Bone cyst

Organism: Homo sapiens
Source: Human Phenotype Ontology gene annotations

A fluid filled cavity that develops with a bone.

Genes with this phenotype in their diseases (14):
- BTNL2 (butyrophilin like 2): Sarcoidosis (ORPHA:797, occasional)
- NOTCH3 (notch receptor 3): Infantile myofibromatosis (ORPHA:2591, very frequent)
- HLA-DRB1 (major histocompatibility complex, class II, DR beta 1): sarcoidosis (OMIM:181000); Sarcoidosis (ORPHA:797, occasional)
- KRAS (KRas proto-oncogene, GTPase): Encephalocraniocutaneous lipomatosis (ORPHA:2396, frequent)
- NF1 (neurofibromin 1): Neurofibromatosis type 1 due to NF1 mutation or intragenic deletion (ORPHA:363700, frequent)
- FGFR1 (fibroblast growth factor receptor 1): Encephalocraniocutaneous lipomatosis (ORPHA:2396, frequent)
- PDGFRB (platelet derived growth factor receptor beta): Infantile myofibromatosis (ORPHA:2591, very frequent)
- VDR (vitamin D receptor): Hypocalcemic vitamin D-resistant rickets (ORPHA:93160, very frequent)
- TREM2 (triggering receptor expressed on myeloid cells 2): polycystic lipomembranous osteodysplasia with sclerosing leukoencephalopathy 2 (OMIM:618193); polycystic lipomembranous osteodysplasia with sclerosing leukoencephalopathy 1 (OMIM:221770, 6/6); Nasu-Hakola disease (ORPHA:2770, very frequent)
- TYROBP (transmembrane immune signaling adaptor TYROBP): polycystic lipomembranous osteodysplasia with sclerosing leukoencephalopathy 1 (OMIM:221770, 6/6); Nasu-Hakola disease (ORPHA:2770, very frequent)
- PTEN (phosphatase and tensin homolog): Cowden syndrome (ORPHA:201, occasional)
- PRG4 (proteoglycan 4): Camptodactyly-arthropathy-coxa-vara-pericarditis syndrome (ORPHA:2848, frequent)
- ZBTB20 (zinc finger and BTB domain containing 20): Intellectual disability-cataracts-calcified pinnae-myopathy syndrome (ORPHA:3042, very frequent)
- SH3BP2 (SH3 domain binding protein 2): Cherubism (ORPHA:184, very frequent)

Further genes annotated to more specific terms (4):
AGPAT2, B2M, BSCL2, GNAS

Identifier: HP:0012062
Synonyms: Bone cysts
Parent terms: is a Abnormal bone structure
Child terms with annotated genes: Cystic angiomatosis of bone (2); Aneurysmal bone cyst (1); Multiple bony cystic lesions (1)
